Organism: Rattus norvegicus
Source: Gene Ontology annotations
Aspect: biological process
Evidence codes: ISS sequence or structural similarity

Genes annotated directly (1):
- Dnajc3 (DnaJ heat shock protein family (Hsp40) member C3): involved in, ISS

GO term: negative regulation of endoplasmic reticulum stress-induced eIF2 alpha phosphorylation
Any process that stops, prevents or reduces the frequency, rate or extent of endoplasmic reticulum stress-induced eiF2alpha phosphorylation.
Identifier: GO:1903912
Synonyms: down regulation of eiF2alpha phosphorylation in response to endoplasmic reticulum stress; down regulation of eiF2alpha phosphorylation in response to ER stress; down regulation of regulation of translation initiation by eiF2alpha phosphorylation in response to endoplasmic reticulum stress; down-regulation of eiF2alpha phosphorylation in response to endoplasmic reticulum stress; down-regulation of eiF2alpha phosphorylation in response to ER stress; down-regulation of regulation of translation initiation by eiF2alpha phosphorylation in response to endoplasmic reticulum stress
Parent terms: is a negative regulation of protein phosphorylation; is a regulation of translational initiation
Regulates: negatively regulates eiF2alpha phosphorylation in response to endoplasmic reticulum stress
